IVL
Homo sapiens, Enrichr library BioPlex 2017

Set type: proteins that physically interact with the named protein or belong to its complex
Resource: http://bioplex.hms.harvard.edu/

Genes (23):
ACAD9 CCNYL1 CDK15 DDX19B FCF1 FRMD1 FTH1 GMCL1 ITGA9 KIR3DS1 L2HGDH NPPA PDE4DIP PI4KA RBM24 RNF25 SINHCAF SUSD3 TBC1D22B UGT1A10 ZIC1 ZSCAN12 ZSCAN20
